JPT2 (Homo sapiens): relations recorded in curated interaction databases

JPT2 interacts with ACTC1 (BioGRID) [PMID 30890647]; ARHGEF9 (BioGRID) [PMID 32203420]; BAP1 (BioGRID) [PMID 35446349]; BICD2 (BioGRID) [PMID 28718761]; BRD4 (BioGRID) [PMID 32416067]; CARM1 (IntAct/BioGRID) [PMID 28514442, 33961781]; CCNF (BioGRID) [PMID 36114006]; CCP110 (IntAct) [PMID 35709258]; CDC42 (BioGRID) [PMID 31478661]; CDH1 (BioGRID) [PMID 25468996]; CFTR (IntAct) [PMID 36012204]; CNTFR (BioGRID) [PMID 21900206]; CSNK1D (BioGRID) [PMID 21900206]; DYNC1LI2 (BioGRID) [PMID 28718761]; DYRK1A (BioGRID) [PMID 30979931]; EGR2 (IntAct/BioGRID) [PMID 21988832]; FIGNL1 (IntAct/BioGRID) [PMID 28514442, 33961781]; GBF1 (BioGRID) [PMID 31519766]; HNRNPH1 (BioGRID) [PMID 26760575]; HSPA1A (BioGRID) [PMID 32687490]; HSPA1B (BioGRID) [PMID 32687490]; HSPA7 (BioGRID) [PMID 32687490]; HSPA8 (BioGRID) [PMID 32687490]; HSPB1 (BioGRID) [PMID 26344197]; LMNA (BioGRID) [PMID 22412018].
JPT2 interacts with NAA40 (BioGRID) [PMID 33916271]; NHLRC2 (BioGRID) [PMID 30397336]; OTUB1 (IntAct) [PMID 26752685]; PLEKHA4 (BioGRID) [PMID 31091453]; RASA4 (IntAct/HPRD) [PMID 16169070]; RPL30 (IntAct/BioGRID) [PMID 30021884]; SAR1B (BioGRID) [PMID 35271311]; SEPTIN2 (BioGRID) [PMID 21900206]; SLC25A20 (IntAct/HPRD) [PMID 16169070]; STAU1 (BioGRID) [PMID 36232890]; STMN1 (BioGRID) [PMID 26344197]; SWSAP1 (IntAct) [PMID 31665741]; TES (BioGRID) [PMID 28378594]; TFAP2C (IntAct) [PMID 24835590]; TGOLN2 (BioGRID) [PMID 35696571]; TIPARP (BioGRID) [PMID 35439318]; TP53 (IntAct/BioGRID) [PMID 34591612]; TPT1 (BioGRID) [PMID 28846114]; U2AF2 (BioGRID) [PMID 26641092]; UBA5 (IntAct/BioGRID) [PMID 26496610]; WWOX (BioGRID) [PMID 24550385]; XRCC6 (IntAct/BioGRID/HPRD) [PMID 16169070, 30585729]; YAP1 (BioGRID) [PMID 25796446]; ZRANB1 (BioGRID) [PMID 35944360].